Organism: Homo sapiens
Source: Harmonizome dataset COMPARTMENTS Text-mining Protein Localization Evidence Scores
Set type: cellular component
Association: protein-cellular component associations from automated text-mining of biomedical literature
Measurement: association by text-mining

Genes (513):
NPC1, LAMP1, VPS4A, TSG101, EEA1, NPC2, CD63, LAMP2, CHMP4A, HGS, IGF2R, TF, M6PR, CHMP4B, TFRC, CHMP3, VPS4B, CTSD, STX7, NEDD4L, MCOLN1, CHMP6, EGFR, VPS28, FTH1,
FTL, TGOLN2, VTA1, FUT3, RAB7A, NEDD4, ACP3, CHMP5, VPS25, CHMP1A, VPS36, SLC11A1, VTI1B, VAMP8, DNAH8, CHMP2A, RAB5A, STAM, PIK3C3, SNF8, VPS37A, CD1B, STX8, HLA-DMA, NSF,
CD4, CHMP2B, CHMP4C, PLIN3, CBL, RILP, RAB34, ARF6, PGRMC1, VPS37C, CD1E, RUBCN, FLOT1, VPS8, SLC11A2, LITAF, VPS37B, PSAP, ATP12A, ATP4A, HLA-B, RAB9A, EPS15, LDLR, TLR9,
PIKFYVE, OSBP, ABCA1, VPS39, CAV1, PMEL, LAMTOR4, CTSS, RAB21, FURIN, YKT6, UVRAG, CD164, ANXA6, STAMBP, ATP7B, MRC1, STX6, ALB, RAB22A, IFITM3, CD81, MCOLN3, MTOR, ANXA2,
MICALL1, AP1G2, AHRR, TBC1D15, USP8, VAMP7, MARCHF11, PI3, SGSM1, SNX16, MITD1, SNAPIN, VPS16, CD1D, CD9, NOTCH1, PRNP, MCOLN2, VPS35, PROS2P, OSBPL5, VAMP3, GPR143, TMEM106B, SNX1,
PDCD6IP, VAC14, VPS33B, GOLIM4, VPS18, TOM1L2, PRKN, AQP2, VPS33A, DCTN1, TOM1, VPS41, SCAMP3, RAB27A, LYST, CLCN6, CD1C, RNF115, RAB11A, VPS45, STARD3, PTPN23, CTSL, STAM2, ANXA1,
DCTN2, HPS4, RHOB, CAPN7, OR2T33, PIK3R4, SERPINE2, TYR, BST2, TOM1L1, ATP7A, CLINT1, CTSB, LAMTOR5, TMEM192, BCR, ARF1, NGF, ANKRD29, RMC1, RRAGC, EFNA5, RAP2A, RAB1A, APOE,
NSG1, ATP13A5, MARCHF8, GALNT17, RAB36, MYLIP, PACS1, LRP2, CCZ1B, CCZ1, RAB4A, RAB31, RAB2A, RHPN2, SCARB2, STARD3NL, LAMTOR1, FLOT2, SH3KBP1, SRC, CD209, ALDH16A1, BACE1, TBC1D9B, ERVW-1,
BECN1, ATP13A2, SPPL2A, BROX, RAB5C, HOOK1, FCGRT, GAPVD1, AVP, STX11, UBAP1, TMEM9, RAB25, SLC31A2, UGCG, ARF3, PIGR, RAB1B, VGLL3, LAMTOR2, SKAP2, HLA-DRB1, CLIC3, ROR2, GYPC,
TMC6, SNX3, GRB2, STX16, ABCA3, VIPAS39, CD2AP, RHEB, CD40, ULK1, SNX15, RAP2B, SNX8, COA8, CLTCL1, STAB1, INS, SOAT1, SCAMP1, GDI2, SLC9A6, EPN1, RAB20, ARSH, ATG5,
LY75, SLC2A12, CTSA, ATP6V0A2, ABCF3, RAB27B, OSBPL8, MON1B, OSBP2, LRRK1, SPPL2B, FYCO1, SLC39A11, OSBPL3, TYRP1, SMPD1, USE1, GPR137B, ALPP, FIG4, ALPG, ALPL, USP46, MTM1, WASH7P,
ANGPTL7, RAB9B, AKT1, WASH6P, SLC30A4, GOLPH3, ANXA8, WASHC1, SGSM2, SAR1A, WASF1, ARRB1, SFTPC, APP, PDGFD, RAB32, NDFIP1, CLN3, STOML1, RHO, CLCN3, CLVS1, EXOC3, PLD2, DNM2,
ANKRD27, MYD88, ANXA7, CHRM4, TGFBRAP1, GOLGA4, VAPB, ATP6V1G1, HYAL3, ATG14, APOA1, LYZ, TLR4, LPA, PHF20, CYB561A3, TMEM165, HERC3, ARRDC1, GTPBP6, SELP, SPG21, SNAP23, SLC30A2, RNF126,
FHIP1B, ARSA, PLEK, PI4K2A, NBEAL2, OSBPL1A, GUSB, RAB8A, MON1A, RAB35, TFR2, NBR1, LRSAM1, PIGA, TMED7, PRF1, ATP6V0A1, HTT, TNF, ATG16L1, CD82, RAC3, CHMP7, RAC1, S100A10,
HFE, WWP2, BANF1, STOM, OSTM1, SLC39A3, VPS29, PCSK9, HM13, CARD17P, RAB5B, LAMTOR3, SLC40A1, CAV2, SNX17, SNX4, STBD1, SFTPB, UBD, CXCR2, SNX12, CANX, MNT, ARHGEF26, ERBB2,
HPSE, HSH2D, SHBG, VAPA, PLP1, SORL1, IL2RA, ATP6V0A4, DYNC1LI1, PARM1, STX4, CPB1, SLC31A1, TAMALIN, NSDHL, FOLR1, CD79A, ECE1, OSBPL9, B3GNT3, RABAC1, EHD1, LGI3, BTNL9, SNX5,
RUNDC3A, CTSH, TBC1D5, HSPA4, ABCB6, ATP11A, GMFG, FASLG, UPK1A, STX17, SYT7, MFGE8, CFTR, MIR98, SHOC2, HYAL1, UBXN6, PKN1, CEP55, SI, LRRK2, CYTH1, HPS3, SST, HYI,
CD86, ERBB4, NDFIP2, SMR3B, PRLHR, CAT, LYN, MARCHF9, MAL, CD55, STAR, SPIRE1, NGFR, MYO5B, AP3B1, ASGR2, SPG11, GPRC5B, ASGR1, TMF1, TFEB, FYN, CDC16, MTMR4, TOLLIP,
SYK, ABCG1, STX5, ICAM5, MTMR2, BDNF, DCT, SNX31, RAB11B, DSC3, SLC39A5, CLEC16A, FOS, SELENBP1, TLR8, CPD, PPM1M, ABCG4, TMPRSS11D, ADAM10, CHID1, PLD1, AOPEP, GBA1, DPF1,
PPP1R15B, EXPH5, CCNI, SF3B3, PLEKHA1, SPAST, CRHBP, AKAP11, CALHM1, KIFC2, FOLR2, ARAP1, P2RX7, LBX1, ANKRD23, IK, ATP2C1, TBC1D10A, AQP3, IRF6, IFT81, SCGB2A1, PTPN1, PDXK, ELL,
DUSP3, RCN1, STEAP3, PLPP6, CD276, ZBTB20, MARCHF7, GPC4, STS, GLYAT, SLC39A14, PPP6C, PPP3CC

Gene set: late endosome
A prelysosomal endocytic organelle differentiated from early endosomes by lower lumenal pH and different protein composition. Late endosomes are more spherical than early endosomes and are mostly juxtanuclear, being concentrated near the microtubule organizing center. (Gene Ontology, GO_0005770)
